GO term: histone mRNA metabolic process
Species: Drosophila melanogaster
Database: Gene Ontology annotations
Description: The chemical reactions and pathways involving an mRNA encoding a histone.
Identifier: GO:0008334
Synonyms: histone mRNA metabolism
Parent terms: is a mRNA metabolic process
Child terms with annotated genes: mRNA 3'-end processing by stem-loop binding and cleavage (9); histone mRNA catabolic process (12)
Aspect: biological process
Evidence codes: IDA direct assay

Genes annotated directly (1):
- snRNA:U7 (small nuclear RNA U7): involved in, IDA PMID:12872004

Further genes annotated to more specific terms (15):
- Fip1 (Factor interacting with poly(A) polymerase 1)
- Cpsf73 (Cleavage and polyadenylation specificity factor 73)
- Lsm11 (Lsm11)
- SmF (Small ribonucleoprotein particle protein SmF)
- SmB (Small ribonucleoprotein particle protein SmB)
- Cpsf100 (Cleavage and polyadenylation specificity factor 100)
- Lsm10 (Lsm10)
- SmD3 (Small ribonucleoprotein particle protein SmD3)
- Rrp6 (Rrp6)
- SNRPG (Small nuclear ribonucleoprotein G)
- SmE (Small ribonucleoprotein particle protein SmE)
- CstF64 (Cleavage stimulation factor 64 kD subunit)
- FLASH (FLICE-associated huge protein)
- Slbp (Stem-loop binding protein)
- Sym (Symplekin)
